RIPK1 (receptor interacting serine/threonine kinase 1)
Homo sapiens, KEA3, ARCHS4.coexp library

Content: genes co-expressed with the kinase across public RNA-seq samples

Co-expressed genes (300):
SLAMF7, WIPF1, SZRD1, ARHGAP30, CHPF2, RNF166, MAP2K3, SLC6A6, TLR8, IRF7, TMBIM1, CHST15, PLEKHO2, NFAM1, RAPGEF1, SP1, GIMAP8, MPEG1, ARHGAP27, GCH1, STAT5A, NCF1B, ETS1, SUN2, CSRNP1,
PARP12, LILRA3, AP5Z1, LIMK2, LAPTM5, TYK2, ARAP1, TAP1, ANXA11, PIK3AP1, ADGRE2, TNFRSF1A, ARHGEF2, SLC15A3, VASP, EHD1, HCLS1, PIK3R5, ISY1-RAB43, LGALS9, TFE3, CASP1, ARRB2, CD68, B4GALT5,
SIGLEC1, KHNYN, ADAM8, NINJ1, SH3BP1, CYBB, KCNQ1, CYTH4, PIM3, LRP10, EFHD2, CASP5, OAS3, LYN, AP5B1, GNS, SHKBP1, LCP1, ADA2, LILRA6, NIBAN1, APBB1IP, IGF2R, LILRB2, GRAMD1A,
IFI30, OAS2, IRF1, MYO9B, SQOR, RSAD2, CAPZB, MCL1, CCR1, N4BP1, IL27, CMTR1, MAN2B1, KLF2, CREG1, NAMPT, GNAI2, CSF2RB, SPI1, ARHGEF11, PARP14, TNFRSF1B, KLF13, NCF1, RHOG,
SLC9A8, CD4, AMPD3, CHMP4B, XPO6, ACSL1, SDF4, TLN1, EML3, IL13RA1, TGOLN2, TICAM1, HLX, TBC1D2B, EPSTI1, CSK, SOD2, HLA-C, PLAUR, LSP1, CD53, ZC3H12A, MGAT1, GBP2, MX2,
TRANK1, MXD1, SMCR8, MYO1G, ARHGAP45, RAB5C, TAP2, FCGRT, SEPTIN9, FGR, AKNA, HLA-A, APOL3, UBE2Z, CTSS, IQGAP1, GRK2, CTSZ, TLR2, STK40, HELZ2, NFKB2, LILRB4, LCP2, DNM2,
PFKFB3, IL10RA, EMILIN2, OSCAR, IL15RA, IL1RN, C5AR1, MAPKAPK2, CD40, IL4R, UNC93B1, STAT3, GNB2, ZBTB7B, STAT6, NADK, SPHK1, MAP3K11, MARK2, APOBR, USF2, CYBA, SPSB1, HLA-E, RAB43,
PPP1R18, ELF4, ADAR, ITGB2, CCR5, CEBPB, CTDSP1, ALOX5, WAS, MAP3K3, IFIT3, TNFRSF14, RAB35, BTN3A1, RARA, ZNFX1, ERAP1, RELB, ABCD1, GPSM3, PARP10, TNIP1, GAK, TNFAIP2, MBD2,
RNF149, DDX60L, FOLR2, ZDHHC5, FMNL1, SAMD9L, MYH9, RIN3, ELL, RASSF5, METRNL, TGFB1, ARHGEF1, IFNGR2, RAB7B, IL6R, AQP9, GMIP, IL17RA, BATF2, PML, ETS2, SLC43A2, TYROBP, DHX58,
SMAP2, MSN, LILRB3, SRC, ZYX, MYO1F, TRAF1, RPS6KA1, TRIM25, SIRPA, SECTM1, HCK, SIGLEC9, MYD88, BCL3, NCF2, NUCB1, NBEAL2, GBP1, SIPA1, PICALM, NCF4, CD274, WDR1, NIPAL4,
SBNO2, GRINA, PTPN1, GPR132, DOCK8, TGFBR2, ADGRE5, RASA3, APOL6, LITAF, LILRB1, CYTH1, HLA-B, MVP, ICAM1, APH1A, STK10, ZDHHC18, OGFR, EHBP1L1, PILRA, PNRC1, C1QC, TOM1, FOSL2,
RNF19B, ACOD1, PLCB2, IFIH1, PSAP, TYMP, ANPEP, SOCS3, ARHGAP4, PRKCD, TNFSF10, SH3BP5L, NCF1C, TLR4, TCIRG1, THEMIS2, LAMP1, CHST11, PXN, MED15, PTPRJ, FBRS, GRN, GNA13, LASP1
